Organism: Homo sapiens
Source: Harmonizome dataset Rummagene Transcription Factor Associations 2026
Set type: transcription factor
Association: gene-transcription factor associations from automated text-mining of biomedical literature
Measurement: association by text-mining

Genes (30):
ADORA1, ANK3, AQR, ARL8A, ATL1, CABLES1, CD55, CEP170, CLDN11, COBLL1, COLGALT2, CPOX, EME2, GSPT2, HLA-B, HPSE, HR, NAV3, NOG, PCDHB16, PDK1, PID1, PLXDC2, PPIC, SEMA3E,
TFAP2C, TMC7, TSPAN33, ZNF699, ZNF844

Gene list: PMC12103066-FEBS-292-2688-s001.pdf-62-FOXO4_FOXO4
Study: PMC12103066
